Kdm5a (lysine demethylase 5A)
Mus musculus, RegNetwork

Targets (2):
- Lmo2 (LIM domain only 2)
- Suz12 (SUZ12 polycomb repressive complex 2 subunit)
